GO term: positive regulation of inhibitory synapse assembly
Species: Homo sapiens
Database: Gene Ontology annotations
Description: Any process that activates or increases the frequency, rate or extent of inhibitory synapse assembly.
Identifier: GO:1905704
Synonyms: positive regulation of inhibitory synapse formation; up regulation of inhibitory synapse assembly; up regulation of inhibitory synapse formation; up-regulation of inhibitory synapse assembly; up-regulation of inhibitory synapse formation; upregulation of inhibitory synapse assembly
Parent terms: is a positive regulation of synapse assembly; is a regulation of inhibitory synapse assembly
Regulates: positively regulates inhibitory synapse assembly
Aspect: biological process
Evidence codes: IEA electronic annotation; ISS sequence or structural similarity

Genes annotated directly (3):
- CLSTN3 (calsyntenin 3): involved in, ISS
- SEMA4A (semaphorin 4A): involved in, ISS; IEA
- SEMA4D (semaphorin 4D): involved in, ISS; IEA
